# PD178858

Organism: Homo sapiens
Source: Probes & Drugs

Targets (4):
- HMOX1 (heme oxygenase 1): biochemical pActivity 4.55
- PTGS1 (prostaglandin-endoperoxide synthase 1): biochemical pActivity 4.17
- PTGS2 (prostaglandin-endoperoxide synthase 2): biochemical pActivity 4.17
- TBXAS1 (thromboxane A synthase 1): biochemical pActivity 6.18
